Organism: Homo sapiens
Source: MSigDB 2026.2.Hs, Human Phenotype Ontology

Members (11):
CACNA2D1, CNKSR2, GRIN2A, ITPR1, KCNC2, KCNQ2, MDGA2, SCN2A, SRPX2, TRIM8, TRPM3

Gene set: HP_CONTINUOUS_SPIKE_AND_WAVES_DURING_SLOW_SLEEP
Continuous spike and waves during slow sleep. Diffuse, bilateral and recently also unilateral or focal localization spike-wave occurring in slow sleep or non-rapid eye movement sleep. [PMID:1918335, PMID:28654799]
Exact source: HP:0031491
